heparan sulfate N-sulfotransferase activity
Mus musculus, Gene Ontology annotations

Catalysis of the reaction: 3'-phosphoadenylyl sulfate + alpha-D-glucosaminyl-[heparan sulfate](n) = adenosine 3',5'-bisphosphate + 2 H+ + N-sulfo-alpha-D-glucosaminyl-[heparan sulfate](n).

Identifier: GO:0015016
Synonyms: [heparan sulfate]-glucosamine N-sulfotransferase activity; [heparan sulphate]-glucosamine N-sulphotransferase activity; desulfoheparin sulfotransferase activity; heparin-glucosamine N-sulfotransferase activity; heparitin N-sulfotransferase activity; heparitin N-sulphotransferase activity
Parent terms: is a heparan sulfate sulfotransferase activity
Aspect: molecular function
Evidence codes: EXP inferred from experiment; IBA biological aspect of ancestor; IDA direct assay; IEA electronic annotation; ISO sequence orthology; TAS traceable author statement

Genes annotated directly (4):
- Ndst4 (N-deacetylase/N-sulfotransferase (heparin glucosaminyl) 4): enables, IDA PMID:11087757; IEA; IBA
- Ndst3 (N-deacetylase/N-sulfotransferase (heparan glucosaminyl) 3): enables, IDA PMID:11087757; IEA; IBA; ISO
- Ndst2 (N-deacetylase/N-sulfotransferase (heparan glucosaminyl) 2): enables, TAS PMID:10466726; TAS PMID:10466727; IDA PMID:10758005; IDA PMID:11087757; 5 more
- Ndst1 (N-deacetylase/N-sulfotransferase (heparan glucosaminyl) 1): enables, TAS PMID:10664446; IDA PMID:10758005; TAS PMID:10852901; IDA PMID:11087757; 9 more
